GO term: positive regulation of Golgi to plasma membrane protein transport
Species: Drosophila melanogaster
Database: Gene Ontology annotations
Description: Any process that activates or increases the frequency, rate or extent of the transport of proteins from the Golgi to the plasma membrane.
Identifier: GO:0042998
Synonyms: up regulation of Golgi to plasma membrane protein transport; up-regulation of Golgi to plasma membrane protein transport; upregulation of Golgi to plasma membrane protein transport
Parent terms: is a regulation of Golgi to plasma membrane protein transport; is a positive regulation of protein transport; is a positive regulation of protein localization to plasma membrane
Regulates: positively regulates Golgi to plasma membrane protein transport
Aspect: biological process
Evidence codes: IMP mutant phenotype

Genes annotated directly (3):
- Crag (Calmodulin-binding protein related to a Rab3 GDP/GTP exchange protein): involved in, IMP PMID:23226104
- Rab11 (Rab11): involved in, IMP PMID:23226104
- Klp61F (Kinesin-like protein at 61F): involved in, IMP PMID:23857769
